PMC7378891 F4
Homo sapiens, Enrichr library PFOCR Pathways 2023

Study: PMC7378891
Set type: genes read from a pathway figure of a published paper
Resource: https://pfocr.wikipathways.org/

Genes (9):
- TYK2 (tyrosine kinase 2)
- IFNAR2 (interferon alpha and beta receptor subunit 2)
- IRF9 (interferon regulatory factor 9)
- IFI27 (interferon alpha inducible protein 27)
- TNF (tumor necrosis factor)
- IFNAR1 (interferon alpha and beta receptor subunit 1)
- STAT1 (signal transducer and activator of transcription 1)
- JAK1 (Janus kinase 1)
- STAT2 (signal transducer and activator of transcription 2)
